GO term: SUMO binding
Species: Caenorhabditis elegans
Database: Gene Ontology annotations
Description: Binding to the small ubiquitin-like protein SUMO.
Identifier: GO:0032183
Parent terms: is a ubiquitin-like protein binding
Child terms with annotated genes: SUMO polymer binding (1)
Aspect: molecular function
Evidence codes: IPI physical interaction

Genes annotated directly (2):
- rad-54.L2 (Helicase ARIP4;Helicase ATP-binding domain-containing protein): enables, IPI with smo-1 PMID:25567989
- bet-1 (Bromodomain-containing protein bet-1): enables, IPI with smo-1 PMID:24349540

Further genes annotated to more specific terms (1):
gcna-1
